# regulation of apoptotic process

Organism: Candida tropicalis MYA-3404
Source: Gene Ontology annotations
Aspect: biological process
Evidence codes: IEA electronic annotation

Any process that modulates the occurrence or rate of cell death by apoptotic process.

Genes annotated directly (3):
- CMP1 (calcineurin catalytic subunit A): acts upstream of or within, IEA
- CRZ1 (DNA-binding transcription factor): acts upstream of or within, IEA
- HSP90 (Hsp90 family chaperone): acts upstream of or within, IEA

Further genes annotated to more specific terms (5):
- CTRG_00688 (uncharacterized protein)
- CTRG_01809 (uncharacterized protein)
- CYR1 (adenylate cyclase)
- NMA111 (Nma111p)
- RAS1 (Ras family GTPase)

Identifier: GO:0042981
Parent terms: is a regulation of programmed cell death
Regulates: regulates apoptotic process
Child terms with annotated genes: positive regulation of apoptotic process (5)
